Relations of Homo sapiens NSUN2 in curated interaction databases, through Pathway Commons

NSUN2 interacts with AAR2 (BioGRID) [PMID 28515276]; AARS1 (BioGRID) [PMID 22939629]; ACE2 (BioGRID) [PMID 36057605]; ACLY (BioGRID) [PMID 35831314]; ACTR2 (BioGRID) [PMID 22863883]; ACTR3 (BioGRID) [PMID 22863883]; ADD1 (BioGRID) [PMID 35831314]; AGR2 (BioGRID) [PMID 30575818]; AHCY (BioGRID) [PMID 35831314]; AIFM1 (BioGRID) [PMID 35831314]; ALK (IntAct/BioGRID) [PMID 35384245]; ANLN (BioGRID) [PMID 31586073]; AR (BioGRID) [PMID 35785414]; ARHGAP24 (BioGRID) [PMID 36168627]; ARIH2 (BioGRID) [PMID 31253590]; ARMC5 (BioGRID) [PMID 35687106]; ARPC2 (BioGRID) [PMID 22863883]; ARRB2 (IntAct/BioGRID) [PMID 17620599]; AURKB (BioGRID/HPRD) [PMID 17215513]; AXL (IntAct/BioGRID) [PMID 35384245]; BAG5 (BioGRID) [PMID 35831314]; BAP1 (BioGRID) [PMID 35446349]; BCL2L14 (IntAct/BioGRID) [PMID 30833792]; BET1 (IntAct/BioGRID) [PMID 29568061]; BRD1 (IntAct/BioGRID) [PMID 27142060].
NSUN2 interacts with BRD4 (BioGRID) [PMID 31239290, 32416067]; BRD7 (BioGRID) [PMID 30940648]; CALD1 (BioGRID) [PMID 35271311]; CALR (BioGRID) [PMID 22863883]; CALU (BioGRID) [PMID 22863883]; CAND1 (IntAct/BioGRID) [PMID 21145461]; CAPZB (BioGRID) [PMID 35271311]; CBR1 (DIP) [PMID 21209336]; CCDC8 (BioGRID) [PMID 24711643]; CCNF (BioGRID) [PMID 33729478, 36114006]; CCR4 (IntAct/BioGRID) [PMID 28298427]; CD274 (BioGRID) [PMID 32941674]; CDC37 (BioGRID) [PMID 35831314]; CDH1 (BioGRID) [PMID 35831314]; CDK9 (BioGRID) [PMID 27684187]; CDKN1A (BioGRID) [PMID 35356984]; CEP164 (IntAct/BioGRID) [PMID 26638075]; CFTR (IntAct) [PMID 29924966, 31324722, 36012204]; CHMP4B (BioGRID) [PMID 31586073]; CIT (BioGRID) [PMID 31586073]; CNDP2 (IntAct/BioGRID) [PMID 28514442, 33961781]; COLGALT1 (BioGRID) [PMID 35831314]; COPS5 (IntAct/BioGRID) [PMID 21145461]; CREB1 (BioGRID) [PMID 35831314]; CSE1L (DIP) [PMID 21209336].
NSUN2 interacts with CSNK1E (BioGRID) [PMID 26344197]; CTU1 (DIP) [PMID 21209336]; CUL1 (IntAct/BioGRID) [PMID 21145461]; CUL3 (IntAct/BioGRID) [PMID 21145461, 35563538]; CUL5 (IntAct/BioGRID) [PMID 21145461]; DCPS (BioGRID) [PMID 29478914]; DDRGK1 (BioGRID) [PMID 32807901]; DDX39B (BioGRID) [PMID 35831314]; DDX49 (BioGRID) [PMID 26344197]; DDX6 (DIP) [PMID 21209336]; DFFA (BioGRID) [PMID 35831314]; DIAPH1 (BioGRID) [PMID 35831314]; DNAH7 (IntAct) [PMID 20360068]; DNAJB6 (BioGRID) [PMID 33961781]; DNAJC3 (BioGRID) [PMID 35831314]; DYRK1A (BioGRID) [PMID 31024071]; ECT2 (BioGRID) [PMID 31586073]; EFL1 (BioGRID) [PMID 22863883, 35831314]; EFTUD2 (BioGRID) [PMID 28515276]; EGFR (BioGRID) [PMID 24797263]; ELAVL1 (DIP) [PMID 21209336]; ELP1 (DIP) [PMID 21209336]; EPHA1 (IntAct/BioGRID) [PMID 35384245]; EPHB2 (IntAct/BioGRID) [PMID 35384245]; ERCC3 (IntAct/BioGRID) [PMID 28514442, 33961781].
NSUN2 interacts with EZH2 (BioGRID) [PMID 36517590]; FBL (IntAct/BioGRID) [PMID 22939629, 26344197, 29568061]; FBP1 (BioGRID) [PMID 32041737]; FGFR1 (IntAct/BioGRID) [PMID 35384245]; FGFR3 (IntAct/BioGRID) [PMID 35384245]; FGL1 (IntAct/BioGRID) [PMID 26186194, 28514442, 33961781]; FKBP5 (BioGRID) [PMID 35271311]; FLT1 (IntAct/BioGRID) [PMID 35384245]; FLT3 (IntAct/BioGRID) [PMID 35384245]; FLT4 (IntAct/BioGRID) [PMID 35384245]; FOXA1 (BioGRID) [PMID 27926873]; FUBP1 (BioGRID) [PMID 22863883]; FZR1 (BioGRID) [PMID 33306668]; G3BP1 (BioGRID) [PMID 26777405]; GLDC (BioGRID) [PMID 34244482]; GNB2 (BioGRID) [PMID 37689310]; GRWD1 (BioGRID) [PMID 29991511]; GSK3B (BioGRID) [PMID 30711629]; GTF2B (BioGRID) [PMID 26344197]; GTF2E1 (BioGRID) [PMID 22863883]; HARS1 (BioGRID) [PMID 22863883]; HDAC2 (BioGRID) [PMID 30737378]; HDAC4 (BioGRID) [PMID 27684187]; HDAC6 (BioGRID) [PMID 35676659]; HEXA (BioGRID) [PMID 35831314].
NSUN2 interacts with HNRNPA3 (BioGRID) [PMID 35831314]; HNRNPH1 (BioGRID) [PMID 26760575, 35831314]; HPX (DIP) [PMID 21209336]; HSF1 (BioGRID) [PMID 35831314]; HSPA8 (BioGRID) [PMID 32687490]; IFI16 (IntAct/BioGRID) [PMID 25665578, 31665637]; IGF1R (IntAct/BioGRID) [PMID 35384245]; INS (BioGRID) [PMID 32457219]; ITFG1 (BioGRID) [PMID 25437307]; ITGA4 (BioGRID) [PMID 22623428]; JUN (IntAct) [PMID 25609649]; KCTD12 (BioGRID) [PMID 35831314]; KDF1 (BioGRID) [PMID 32239614]; KDR (IntAct/BioGRID) [PMID 35384245]; KIF14 (BioGRID) [PMID 31586073]; KIF20A (BioGRID) [PMID 31586073]; KIFBP (BioGRID) [PMID 22863883]; KLF15 (IntAct/BioGRID) [PMID 35140242]; KLF16 (IntAct/BioGRID) [PMID 35140242]; KLF8 (IntAct/BioGRID) [PMID 35140242]; LCA5 (IntAct/BioGRID) [PMID 26638075]; LCN2 (DIP) [PMID 21209336]; LIN7A (IntAct/BioGRID) [PMID 28514442, 33961781]; LIN7C (IntAct/BioGRID) [PMID 28514442, 33961781]; LMBR1L (BioGRID) [PMID 31073040].
NSUN2 interacts with LMNA (BioGRID) [PMID 35831314]; LMNB2 (BioGRID) [PMID 33961781]; LMTK2 (IntAct/BioGRID) [PMID 35384245]; LMTK3 (IntAct/BioGRID) [PMID 35384245]; LONP1 (BioGRID) [PMID 35831314]; LRRK2 (IntAct) [PMID 31046837]; LTK (IntAct/BioGRID) [PMID 35384245]; MAB21L2 (IntAct/BioGRID) [PMID 30833792]; MAD2L2 (BioGRID) [PMID 30154076]; MAP1B (BioGRID) [PMID 35777956]; MAPRE1 (BioGRID) [PMID 35271311]; MAPT (IntAct/BioGRID) [PMID 26269332]; MAT2B (BioGRID) [PMID 35831314]; MERTK (IntAct/BioGRID) [PMID 35384245]; METTL14 (BioGRID) [PMID 36597993]; METTL3 (IntAct/BioGRID) [PMID 28514442, 33961781]; MOB3C (BioGRID) [PMID 37536630]; MOCS3 (DIP) [PMID 21209336]; MRPL42 (BioGRID) [PMID 33961781]; MSN (BioGRID) [PMID 35831314]; MST1R (IntAct/BioGRID) [PMID 35384245]; MYC (BioGRID) [PMID 29467282, 30415952, 35013218, 36424410]; MYCN (BioGRID) [PMID 35013218]; NAA40 (BioGRID) [PMID 33916271]; NCF1 (IntAct/BioGRID) [PMID 30833792].
NSUN2 interacts with NCL (BioGRID) [PMID 17215513]; NDC80 (BioGRID) [PMID 35831314]; NEDD9 (IntAct) [PMID 20360068]; NEUROG3 (BioGRID) [PMID 33961781]; NFIC (BioGRID) [PMID 35831314]; NFKB1 (IntAct) [PMID 25609649]; NPM1 (IntAct/BioGRID) [PMID 17215513, 26496610]; NR2C2 (BioGRID) [PMID 30463901]; NRDC (BioGRID) [PMID 22863883]; NRIP1 (IntAct) [PMID 35914814]; NRP1 (IntAct/BioGRID) [PMID 28514442, 33961781, 34709727]; NT5DC2 (BioGRID) [PMID 35831314]; NTRK1 (IntAct/BioGRID) [PMID 25921289, 35384245]; NUBP1 (BioGRID) [PMID 35831314]; NUDT5 (BioGRID) [PMID 35831314]; NUP160 (DIP) [PMID 21209336]; NUPR1 (BioGRID) [PMID 32780723]; NXF1 (DIP) [PMID 21209336]; OGT (DIP) [PMID 21209336]; OSGEP (BioGRID) [PMID 22863883]; OTUB1 (IntAct) [PMID 26752685]; PALS2 (IntAct/BioGRID) [PMID 28514442, 33961781]; PANK4 (BioGRID) [PMID 22863883]; PCDH7 (BioGRID) [PMID 36762613]; PDHA1 (BioGRID) [PMID 34079125].
NSUN2 interacts with PFDN1 (BioGRID) [PMID 22863883]; PFDN5 (BioGRID) [PMID 22863883, 22939629]; PHACTR3 (IntAct/BioGRID) [PMID 28330616]; PHB1 (BioGRID) [PMID 27025967]; PIH1D1 (BioGRID) [PMID 28515276]; PIK3R1 (BioGRID) [PMID 26839216]; PLCB3 (BioGRID) [PMID 35831314]; PLCG1 (BioGRID) [PMID 35831314]; PLEKHA4 (BioGRID) [PMID 31091453]; PLOD2 (BioGRID) [PMID 35831314]; PMS2 (BioGRID) [PMID 17148452]; PNO1 (BioGRID) [PMID 26344197]; PPM1G (IntAct/BioGRID) [PMID 28330616]; PPP1R12A (BioGRID) [PMID 22863883]; PPP2CB (BioGRID) [PMID 22863883]; PRC1 (BioGRID) [PMID 31586073]; PRKDC (BioGRID) [PMID 35831314]; PRKN (BioGRID) [PMID 35256949, 35509820]; PRMT1 (BioGRID) [PMID 34728620]; PRPF8 (DIP/BioGRID) [PMID 21209336, 28515276]; PRR20A (BioGRID) [PMID 28514442]; PRR20B (BioGRID) [PMID 28514442]; PRR20C (BioGRID) [PMID 28514442]; PRR20D (BioGRID) [PMID 28514442]; PRR20E (IntAct/BioGRID) [PMID 28514442].
NSUN2 interacts with PSMA4 (BioGRID) [PMID 35831314]; PSMD14 (BioGRID) [PMID 30745168]; PSPC1 (BioGRID) [PMID 35271311]; PTPN11 (IntAct) [PMID 35384245]; PUS1 (BioGRID) [PMID 22863883]; PUS7 (BioGRID) [PMID 26344197]; PYHIN1 (IntAct/BioGRID) [PMID 25665578, 28077445]; RAB11A (IntAct/BioGRID) [PMID 29568061]; RAB1A (BioGRID) [PMID 35831314]; RAF1 (IntAct/BioGRID) [PMID 36244648, 37045861]; RANGAP1 (DIP/BioGRID) [PMID 21209336, 22863883]; RARA (BioGRID) [PMID 17215513, 26496610]; RDX (BioGRID) [PMID 22863883]; RECQL4 (BioGRID) [PMID 29229926]; RHOF (BioGRID) [PMID 31871319]; RIOK1 (BioGRID) [PMID 21081503]; RNF113A (BioGRID) [PMID 35819319]; RNF20 (DIP) [PMID 21209336]; RNF4 (BioGRID) [PMID 32521226]; RNF40 (BioGRID) [PMID 35831314]; ROCK1 (BioGRID) [PMID 35831314]; ROCK2 (BioGRID) [PMID 35831314]; ROR1 (IntAct/BioGRID) [PMID 35384245]; ROS1 (IntAct/BioGRID) [PMID 35384245]; RPA1 (BioGRID) [PMID 22863883].
NSUN2 interacts with RPL10 (IntAct/BioGRID) [PMID 26496610]; RPL11 (BioGRID) [PMID 35271311]; RPL5 (BioGRID) [PMID 35271311]; RPRD1B (BioGRID) [PMID 35831314]; RPS11 (BioGRID) [PMID 35271311]; RPS16 (BioGRID) [PMID 35271311]; RPS27A (BioGRID) [PMID 22939629]; RPS6 (IntAct/BioGRID) [PMID 29568061]; RRP1B (IntAct) [PMID 20926688]; S100B (BioGRID) [PMID 33961781]; SCYL1 (IntAct/BioGRID) [PMID 32707033]; SENP3 (BioGRID) [PMID 26511642]; SERBP1 (DIP) [PMID 21209336]; SERPINH1 (BioGRID) [PMID 35831314]; SH3GL1 (BioGRID) [PMID 22863883]; SH3GLB1 (BioGRID) [PMID 22863883]; SIRT6 (BioGRID) [PMID 34244565]; SIRT7 (BioGRID) [PMID 22586326]; SNRNP70 (BioGRID) [PMID 29802200]; SOD1 (IntAct/BioGRID) [PMID 29128334]; SPRTN (BioGRID) [PMID 33567341]; SRP9 (BioGRID) [PMID 35271311]; SSB (BioGRID) [PMID 35271311, 35831314]; STAU1 (BioGRID) [PMID 30948266]; STRBP (BioGRID) [PMID 35831314].
NSUN2 interacts with SULT2B1 (BioGRID) [PMID 35831314]; SUMO2 (BioGRID) [PMID 32786267]; TEK (IntAct/BioGRID) [PMID 35384245]; TF (DIP) [PMID 21209336]; TGOLN2 (IntAct/BioGRID) [PMID 29568061]; THBS3 (BioGRID) [PMID 26186194]; THG1L (BioGRID) [PMID 22863883]; THUMPD3 (BioGRID) [PMID 35831314]; TIFAB (IntAct) [PMID 32101751]; TIPARP (BioGRID) [PMID 35439318]; TLN1 (BioGRID) [PMID 35831314]; TNF (BioGRID) [PMID 27545878]; TOM1 (BioGRID) [PMID 35831314]; TP53BP1 (IntAct/BioGRID) [PMID 29656893]; TP53RK (BioGRID) [PMID 22863883]; TRIM31 (BioGRID) [PMID 34650049]; TRIM67 (BioGRID) [PMID 36215168]; TSN (BioGRID) [PMID 22863883]; TTLL12 (BioGRID) [PMID 22863883]; TUBA4A (IntAct/BioGRID) [PMID 28514442]; TXNDC5 (BioGRID) [PMID 35831314]; UBA1 (BioGRID) [PMID 22939629]; UBE3A (IntAct/BioGRID) [PMID 28514442, 29511261, 33961781]; UBXN7 (BioGRID) [PMID 22863883]; UFL1 (BioGRID) [PMID 32807901].
NSUN2 interacts with UGGT1 (BioGRID) [PMID 22863883]; UPF1 (DIP/BioGRID) [PMID 21209336, 35831314]; URM1 (IntAct/DIP) [PMID 21209336]; USP11 (BioGRID) [PMID 33567341]; USP15 (DIP) [PMID 21209336]; USP39 (BioGRID) [PMID 26344197]; USP47 (DIP) [PMID 21209336]; VCAM1 (IntAct/BioGRID) [PMID 19738201, 22623428]; WDR5 (BioGRID) [PMID 33022573]; WDR74 (BioGRID) [PMID 22939629]; WWOX (BioGRID) [PMID 30619736]; WWP2 (BioGRID) [PMID 31048545]; XPO5 (BioGRID) [PMID 22863883]; YBX1 (IntAct) [PMID 25497084]; YES1 (BioGRID) [PMID 26344197]; ZFYVE21 (BioGRID) [PMID 20890123]; ZNF746 (BioGRID) [PMID 25315684]; ZRANB1 (BioGRID) [PMID 35944360].